Organism: Homo sapiens
Source: Probes & Drugs

Targets (6):
- CYP2C8 (cytochrome P450 family 2 subfamily C member 8): biochemical pActivity 4.3
- CYP2E1 (cytochrome P450 family 2 subfamily E member 1): biochemical pActivity 4.3
- CYP2C19 (cytochrome P450 family 2 subfamily C member 19): biochemical pActivity 5.54
- CYP2B6 (cytochrome P450 family 2 subfamily B member 6): biochemical pActivity 4.3
- CYP2C9 (cytochrome P450 family 2 subfamily C member 9): biochemical pActivity 5.01
- CYP2D6 (cytochrome P450 family 2 subfamily D member 6 (gene/pseudogene)): biochemical pActivity 6.92

Compound: PD242598
